Set: LYMPHATIC SYSTEM DISEASE
Species: Homo sapiens
Database: Enrichr library Jensen DISEASES Curated 2025
Set type: genes associated with a disease
Resource: http://diseases.jensenlab.org/

Genes (19):
ACTB ACTG1 BRAF CCBE1 CXCR4 FAT4 FLT4 ITPKC KRT1 KRT14 KRT5 MAP2K1 MAP3K1 MYD88 PRF1 SAA1 SAA2 STX11 UNC13D
